# monilethrix 2

Organism: Homo sapiens
Source: Rat Genome Database disease ontology annotations
Evidence codes: IAGP association of genotype and phenotype

A hair disease that is characterized by a 'beaded' appearance of affected hairs on microscopy, caused by elliptical nodes of normal thickness alternating with narrow, dystrophic constrictions and that has material basis in heterozygous mutation in the KRT81 gene on chromosome 12q13.

Genes annotated directly (1):
- KRT81 (keratin 81): IAGP from OMIM

Identifier: DOID:0061152
Synonyms: KRT81-related disorder; MNLIX2
Parent terms: is a monilethrix
